# abolished positive regulation of m7G(5')pppN diphosphatase activity

Organism: Schizosaccharomyces pombe
Source: PomBase single-locus phenotype annotations

A regulation phenotype observed in the vegetative growth phase of the life cycle in which positive regulation of m7G(5')pppN diphosphatase activity does not occur.

Genes whose perturbation gives this phenotype (1):
- dcp2 (mRNA-decapping complex catalytic subunit Dcp2): dcp2-W43A (amino_acid_mutation, Not assayed or wild type, Enzyme assay data) PMID:22323607

Identifier: FYPO:0003749
Synonyms: abolished positive regulation of m7G(5')pppN diphosphatase activity during vegetative growth; positive regulation of m7G(5')pppN diphosphatase activity abolished
Parent terms: is a abnormal regulation of catalytic activity
